# Congenital Structural Myopathy

Organism: Homo sapiens
Source: DisGeNET, curated associations
Class: Disease or Syndrome

Associated genes (13):
- MTM1 (myotubularin 1): score 0.40; CTD; 1 papers
- DNM2 (dynamin 2): score 0.37; CTD; 1 papers
- BIN1 (bridging integrator 1): score 0.31; CTD; 1 papers
- RYR1 (ryanodine receptor 1): score 0.31; CTD; 1 papers
- MTMR14 (myotubularin related protein 14): score 0.31; CTD; 0 papers
- ACTA1 (actin alpha 1, skeletal muscle): score 0.30; CTD; 0 papers
- MYH7 (myosin heavy chain 7): score 0.30; CTD; 0 papers
- STIM1 (stromal interaction molecule 1): score 0.30; CTD; 0 papers
- TPM2 (tropomyosin 2): score 0.30; CTD; 0 papers
- TPM3 (tropomyosin 3): score 0.30; CTD; 0 papers
- SELENON (selenoprotein N): score 0.30; CTD; 0 papers
- ORAI1 (ORAI calcium release-activated calcium modulator 1): score 0.30; CTD; 0 papers
- CCDC78 (coiled-coil domain containing 78): score 0.30; CTD; 0 papers

UMLS: C0752282
